# Adipose-L2-hAd4

Organism: Homo sapiens
Source: Enrichr library Azimuth 2023
Set type: marker genes of a cell type
Resource: https://azimuth.hubmapconsortium.org/

Genes (9):
- ERBB4 (erb-b2 receptor tyrosine kinase 4)
- GRIA4 (glutamate ionotropic receptor AMPA type subunit 4)
- ANKRD30A (ankyrin repeat domain 30A)
- TENM4 (teneurin transmembrane protein 4)
- WDPCP (WD repeat containing planar cell polarity effector)
- PCLO (piccolo presynaptic cytomatrix protein)
- VLDLR-AS1 (VLDLR antisense RNA 1)
- CAV2-DT (CAV2 divergent transcript)
- GPAM (glycerol-3-phosphate acyltransferase, mitochondrial)
